# P00033 Insulin IGF pathway protein kinase B signaling cascade

Organism: Mus musculus
Source: miEAA, miRWalk Pathways mature

microRNAs (36):
mmu-let-7b-5p, mmu-miR-122-5p, mmu-miR-124-3p, mmu-miR-125b-5p, mmu-miR-126a-3p, mmu-miR-133a-3p, mmu-miR-145a-5p, mmu-miR-149-5p, mmu-miR-15a-5p, mmu-miR-16-5p, mmu-miR-17-5p, mmu-miR-18a-5p, mmu-miR-19b-3p, mmu-miR-1a-3p, mmu-miR-205-5p, mmu-miR-20a-5p, mmu-miR-214-3p, mmu-miR-216a-5p, mmu-miR-217-5p, mmu-miR-21a-5p, mmu-miR-223-3p, mmu-miR-24-3p, mmu-miR-26a-5p, mmu-miR-297a-5p, mmu-mir-29a,
mmu-miR-301b-3p, mmu-miR-30e-5p, mmu-miR-324-3p, mmu-miR-340-5p, mmu-miR-34b-5p, mmu-miR-362-5p, mmu-miR-425-5p, mmu-miR-486a-5p, mmu-miR-758-3p, mmu-miR-7b-5p, mmu-miR-9-5p
